# SIN3A (SIN3 transcription regulator family member A)

Organism: Homo sapiens
Source: TFLink, small-scale evidence

Targets (3):
- KLKB1 (kallikrein B1): inferred by curator [TRRUST]; PMID 29087512, 16254079
- KLK3 (kallikrein related peptidase 3): inferred by curator [TRRUST]; PMID 29087512, 16254079
- E2F1 (E2F transcription factor 1): chromatin immunoprecipitation assay, inferred by curator [GTRD, ReMap, TRRUST]; PMID 27924024, 29087512, 29126285, 16254079
